GO term: zinc ion import into organelle
Species: Gallus gallus
Database: Gene Ontology annotations
Description: The directed import of zinc(2+) from the cytosol, across an organelle membrane, into the organelle.
Identifier: GO:0062111
Parent terms: is a zinc ion transmembrane transport
Child terms with annotated genes: zinc ion import into synaptic vesicle (1); zinc ion import into lysosome (4); zinc ion import into mitochondrion (1); zinc ion import into Golgi lumen (3)
Aspect: biological process
Evidence codes: IEA electronic annotation; ISS sequence or structural similarity

Genes annotated directly (1):
- SLC30A5 (solute carrier family 30 member 5): involved in, IEA; ISS

Genes annotated directly: involved in, IEA (4):
- SLC30A10 (solute carrier family 30 member 10)
- SLC30A8 (solute carrier family 30 member 8)
- SLC30A1 (solute carrier family 30 member 1)
- SLC30A2 (solute carrier family 30 member 2)

Further genes annotated to more specific terms (5):
AP3D1, SLC30A3, SLC30A4, SLC30A6, SLC30A7
